mullerian aplasia and hyperandrogenism
Homo sapiens, GenCC gene-disease validity submissions

Identifier: MONDO:0008019

Genes (1):
- WNT4 (Wnt family member 4): moderate (autosomal dominant, Ambry Genetics); strong (autosomal dominant, Labcorp Genetics (formerly Invitae)) PMID:227262 PMID:279180; supportive (autosomal dominant, Orphanet) PMID:16959810 PMID:18182450; strong (autosomal dominant, G2P) PMID:15317892; 1 more
